# guanine catabolic process

Organism: Escherichia coli K-12
Source: Gene Ontology annotations
Aspect: biological process
Evidence codes: IBA biological aspect of ancestor; IEA electronic annotation

The chemical reactions and pathways resulting in the breakdown of guanine, 2-amino-6-hydroxypurine, a purine that is one of the five main bases found in nucleic acids and a component of a number of phosphorylated guanosine derivatives whose metabolic or regulatory functions are important.

Genes annotated directly (1):
- guaD (guanine deaminase): involved in, IEA; IBA

Identifier: GO:0006147
Synonyms: guanine breakdown; guanine catabolism; guanine degradation
Parent terms: is a purine nucleobase catabolic process; is a guanine metabolic process
